Relations of Homo sapiens RMND5B in curated interaction databases, through Pathway Commons

RMND5B interacts with ADAMTS1 (BioGRID) [PMID 33961781]; ARMC8 (IntAct/BioGRID) [PMID 27173435, 29911972, 33961781]; BMP1 (IntAct/BioGRID) [PMID 28514442, 33961781]; CDK9 (IntAct/BioGRID) [PMID 21988832]; CRIPTO (IntAct/BioGRID) [PMID 28514442, 33961781]; EMILIN3 (BioGRID) [PMID 33961781]; EWSR1 (IntAct/BioGRID/HPRD) [PMID 16189514]; GCG (BioGRID) [PMID 33961781]; GDF15 (BioGRID) [PMID 33961781]; GID8 (IntAct/BioGRID) [PMID 27173435, 33961781]; GNLY (BioGRID) [PMID 33961781]; HCCS (IntAct/BioGRID) [PMID 27173435]; INSL6 (BioGRID) [PMID 33961781]; KCTD6 (BioGRID) [PMID 33961781]; MAEA (IntAct/BioGRID) [PMID 27173435]; MKLN1 (IntAct/BioGRID) [PMID 27173435]; MRPL18 (BioGRID) [PMID 33961781]; MRPL4 (IntAct/BioGRID) [PMID 26186194, 28514442, 33961781]; PGRMC2 (IntAct/BioGRID) [PMID 27173435]; PIGT (IntAct/BioGRID) [PMID 28514442, 33961781]; PRG2 (BioGRID) [PMID 33961781]; PRG3 (IntAct/BioGRID) [PMID 28514442, 33961781]; PSMA7 (IntAct/BioGRID) [PMID 27173435]; PSMD6 (IntAct/BioGRID) [PMID 27173435]; RAB8A (IntAct/BioGRID) [PMID 27173435].
RMND5B interacts with RANBP10 (IntAct/BioGRID) [PMID 27173435]; RANBP9 (IntAct/BioGRID) [PMID 27173435, 35833506]; RMND5A (IntAct/BioGRID) [PMID 27173435, 28514442, 33961781]; SETD5 (IntAct/BioGRID) [PMID 27173435]; SHBG (BIND/BioGRID/HPRD) [PMID 15862967]; SLCO1A2 (BioGRID) [PMID 28514442, 33961781]; SMAD4 (BIND/IntAct/BioGRID/HPRD) [PMID 15231748]; SOX2 (IntAct/BioGRID) [PMID 23667531]; SPON1 (BioGRID) [PMID 33961781]; SPRED1 (IntAct) [PMID 32814053]; TARDBP (IntAct) [PMID 32814053]; TBR1 (IntAct/BioGRID) [PMID 27173435]; TFAP2C (IntAct) [PMID 24835590]; TRIM25 (BioGRID) [PMID 29117863]; UBE2D2 (IntAct/BioGRID) [PMID 19690564]; UBE2D3 (IntAct/BioGRID) [PMID 19690564]; UBE2D4 (IntAct/BioGRID) [PMID 19690564]; UBE2E1 (IntAct/BioGRID) [PMID 19690564]; UBE2E3 (IntAct/BioGRID) [PMID 19690564]; UBE2H (IntAct/BioGRID) [PMID 27173435]; UBE2W (IntAct/BioGRID) [PMID 19690564]; UBXN6 (BioGRID) [PMID 33961781]; UCK2 (IntAct/BioGRID) [PMID 27173435]; WDR26 (IntAct/BioGRID) [PMID 27173435, 29911972]; WNT10A (BioGRID) [PMID 33961781].
RMND5B interacts with YPEL5 (IntAct/BioGRID) [PMID 27173435].
RMND5B is in a complex with ARMC8 (IntAct) [PMID 14681455, 33905682, 35682545]; GID4 (IntAct) [PMID 14681455, 33905682, 35682545]; GID8 (IntAct) [PMID 14681455, 33905682, 35682545]; MAEA (IntAct) [PMID 14681455, 33905682, 35682545]; MKLN1 (IntAct) [PMID 14681455, 33905682, 35682545]; RANBP10 (IntAct) [PMID 14681455, 33905682, 35682545]; RANBP9 (IntAct) [PMID 14681455, 33905682, 35682545]; WDR26 (IntAct) [PMID 14681455, 33905682, 35682545]; YPEL5 (IntAct) [PMID 14681455, 33905682, 35682545].